Gene list: GOBP_SMALL_GTPASE_MEDIATED_SIGNAL_TRANSDUCTION
Species: Homo sapiens
Database: MSigDB 2026.2.Hs, GO biological process
Description: small GTPase-mediated signal transduction
Exact source: GO:0007264

Members (481):
ABCA1, ABI2, ABL1, ABL2, ABR, ABRA, ADCYAP1R1, ADGRG1, ADRA2A, AGTR1, AIF1, AKAP13, ALS2, APOA1, APOC3, APOE, ARAP1, ARF6, ARFGAP1, ARFGEF1, ARFGEF2, ARFGEF3, ARFIP2, ARHGAP1, ARHGAP10,
ARHGAP11A, ARHGAP11B, ARHGAP12, ARHGAP15, ARHGAP17, ARHGAP18, ARHGAP19, ARHGAP20, ARHGAP21, ARHGAP22, ARHGAP23, ARHGAP24, ARHGAP25, ARHGAP26, ARHGAP27, ARHGAP28, ARHGAP29, ARHGAP30, ARHGAP31, ARHGAP32, ARHGAP33, ARHGAP35, ARHGAP39, ARHGAP4, ARHGAP40,
ARHGAP44, ARHGAP45, ARHGAP5, ARHGAP6, ARHGAP8, ARHGAP9, ARHGDIA, ARHGDIB, ARHGDIG, ARHGEF1, ARHGEF10, ARHGEF10L, ARHGEF11, ARHGEF12, ARHGEF15, ARHGEF16, ARHGEF17, ARHGEF18, ARHGEF19, ARHGEF2, ARHGEF25, ARHGEF28, ARHGEF3, ARHGEF4, ARHGEF40,
ARHGEF5, ARHGEF7, ARHGEF9, ARL3, ARRB1, AUTS2, BCAR3, BCR, BRAP, BRK1, C15orf62, CADM4, CCDC125, CCDC88A, CCDC88C, CCL19, CCNA2, CCR7, CD2AP, CDC42EP1, CDC42EP2, CDC42EP3, CDC42EP4, CDC42EP5, CDC42SE1,
CDC42SE2, CDH13, CDK2, CDKL5, CDKN1A, CDKN2A, CELSR1, CFL1, CGNL1, CHM, CHML, CHN1, CHN2, CHORDC1, CHP1, COL1A2, COL3A1, CRK, CRKL, CSNK1A1, CSNK1E, CTBP1, CTNNAL1, CUL3, CXCL13,
CYFIP1, CYRIB, CYTH1, CYTH2, CYTH3, CYTH4, DAB2IP, DAG1, DBNL, DEF6, DENND1A, DENND3, DENND4A, DENND4B, DENND4C, DHCR24, DIRAS1, DIRAS2, DIRAS3, DLC1, DNMBP, DOCK1, DOCK10, DOCK11, DOCK2,
DOCK3, DOCK4, DOCK5, DOCK6, DOCK7, DOCK8, DOCK9, DOK1, DOK2, DOK3, DOK7, DVL2, DVL3, ECT2, ELMO1, EPHB2, EPO, EPS8, EPS8L1, EPS8L2, EPS8L3, ERAS, ERBB2, EXPH5, F11R,
F2R, F2RL1, FAM13A, FAM13B, FARP1, FARP2, FBP1, FBXO8, FERMT2, FGD1, FGD2, FGD3, FGD4, FGD5, FGF10, FGF2, FLCN, FNTA, FOXM1, FXR1, G3BP1, GABARAP, GARNL3, GARRE1, GBF1,
GDI1, GDI2, GIPC1, GIT1, GIT2, GMIP, GNA12, GNA13, GNB1, GPR4, GPR55, GRAP, GRAP2, GRB2, HACD3, HACE1, HEG1, HRAS, IGF1, IQSEC1, IQSEC2, IQSEC3, ITGA3, ITGAV, ITSN1,
KALRN, KANK1, KANK2, KBTBD6, KBTBD7, KCTD10, KCTD13, KIF14, KNDC1, KRAS, KRIT1, KSR1, KSR2, LAMA1, LARGE1, LAT, LIMK1, LPAR1, LRP4, LRRK2, LZTR1, MADD, MAP4K4, MAPKAP1, MAPKAPK5,
MAPRE2, MCF2, MCF2L, MFN2, MICALL2, MIR21, MIR223, MIR29B1, MMD2, MRAS, MUSK, MYO6, MYO9A, MYO9B, MYOC, NCKAP1, NET1, NF1, NGEF, NGF, NGFR, NISCH, NKIRAS1, NKIRAS2, NOTCH1,
NOTCH2, NRAS, NRP1, NTN1, NTRK1, NUCB1, NUCB2, NUP62, OBSCN, OGT, OPHN1, PARK7, PDPN, PHACTR4, PICALM, PIK3CB, PIK3CG, PIN1, PKP4, PLCD4, PLCE1, PLD1, PLD2, PLEKHG1, PLEKHG3,
PLEKHG4, PLEKHG4B, PLEKHG5, PLEKHG6, PLK2, PLXNB1, PPP1CA, PPP1CB, PPP1CC, PPP2CB, PRAG1, PREX1, PREX2, PSD, PSD2, PSD3, PSD4, PTH, RAB12, RAB15, RAB18, RAB21, RAB30, RAB33A, RAB33B,
RAB35, RAB38, RAB39A, RAB39B, RAB3GAP1, RAB42, RAB4A, RAB4B, RAB6C, RAB9A, RAB9B, RABIF, RABL3, RAC1, RAC3, RACGAP1, RAF1, RALA, RALB, RALBP1, RALGAPA1, RALGAPA2, RALGAPB, RALGDS, RALGPS1,
RALGPS2, RAP1A, RAP1B, RAP1BL, RAP1GAP, RAP1GAP2, RAP2A, RAP2B, RAP2C, RAPGEF1, RAPGEF2, RAPGEF3, RAPGEF4, RAPGEF5, RAPGEF6, RAPGEFL1, RASA2, RASA3, RASA4, RASA4B, RASAL1, RASAL3, RASGEF1A, RASGEF1B, RASGEF1C,
RASGRF1, RASGRF2, RASGRP1, RASGRP2, RASGRP3, RASGRP4, RASIP1, RASL10A, RASL12, RASSF1, RB1, RDX, RELN, RERG, RGL1, RGL2, RGL3, RGL4, RGS19, RHEB, RHEBL1, RHOA, RHOB, RHOD, RHOF,
RHOG, RHOU, RIN2, RIPOR1, RIPOR2, RIT1, RIT2, ROBO1, ROCK1, ROCK2, ROPN1B, RRAD, RRAGC, RRAS, RRAS2, RSU1, RTKN, RTN4, RTN4R, RUNDC3A, SCAI, SEMA4D, SGSM3, SH2D3A, SH2D3C,
SH3BP1, SH3BP4, SHOC2, SHTN1, SIAH2, SIPA1, SIPA1L1, SIPA1L2, SIPA1L3, SLIT2, SNTA1, SOS1, SOS2, SPATA13, SPRY1, SPRY2, SPRY3, SPRY4, SQSTM1, SRC, SRGAP2, SRGAP3, STAMBP, STARD13, STARD8,
STMN3, SWAP70, SYDE1, SYDE2, SYNGAP1, SYNPO2, SYNPO2L, TAGAP, TAX1BP3, TEK, TGFB2, TGM2, TIAM1, TIAM2, TNFAIP1, TNK2, TNS3, TP53, TRIO, TSC2, USP50, USP8, VAV1, VAV2, VAV3,
WAS, WASF1, WHR1, WNK1, WNT4, WNT5A
